microRNA set: cellular respiration
Species: Mus musculus
Database: miEAA, miRPathDB GO Biological process mature

microRNAs (5):
mmu-miR-151-3p, mmu-miR-1a-3p, mmu-miR-206-3p, mmu-miR-378b, mmu-miR-463-3p
